antigen processing and presentation of peptide antigen via MHC class II
Gallus gallus, Gene Ontology annotations

The process in which an antigen-presenting cell expresses a peptide antigen on its cell surface in association with an MHC class II protein complex. The peptide antigen is typically, but not always, processed from a whole protein.

Identifier: GO:0002495
Synonyms: peptide antigen processing and presentation via MHC class II
Parent terms: is a antigen processing and presentation of peptide or polysaccharide antigen via MHC class II; is a antigen processing and presentation of peptide antigen
Child terms with annotated genes: peptide antigen assembly with MHC class II protein complex (11); antigen processing and presentation of exogenous peptide antigen via MHC class II (14)
Aspect: biological process
Evidence codes: IBA biological aspect of ancestor

Genes annotated directly (1):
- MARCHF8 (membrane associated ring-CH-type finger 8): involved in, IBA

Further genes annotated to more specific terms (14):
P23068, MHCY2B7, MHCY2B2, BLB1, MHCY2B1, DMA, PIKFYVE, B2M, BLB2, DMB2, LGMN, CTSE1, DMB1, A0A8V0X9R3
